Disease: MHC class I deficiency
Species: Homo sapiens
Database: Rat Genome Database disease ontology annotations
Description: A severe combined immunodeficiency that is characterized by recurrent bacterial, viral, and fungal infections, especially of the lung, and sterile necrotizing granulomas of the skin, develops_from deficiency or decreased surface expression of MHC Class I, has material basis in autosomal recessive inheritance of mutation affecting MHC Class I production or expression and frequently involves TAP1 and TAP2 subunits, and is typically asymptomatic in infancy.
Identifier: DOID:0060009
Synonyms: Bare Lymphocyte Syndrome, Type 1; Bare Lymphocyte Syndrome, Type I; BLSI; BLS, Type I; HLA class I deficiency
Parent terms: is a severe combined immunodeficiency
Child terms with annotated genes: MHC CLASS I DEFICIENCY 2 (1); MHC CLASS I DEFICIENCY 3 (1); MHC CLASS I DEFICIENCY 1 (3)
Evidence codes: EXP inferred from experiment; IAGP association of genotype and phenotype

Genes annotated directly (3):
- TAP1 (transporter 1, ATP binding cassette subfamily B member): EXP from CTD; IAGP from ClinVar PMID:10074494; IAGP from ClinVar PMID:15897556; 4 more
- TAP2 (transporter 2, ATP binding cassette subfamily B member): IAGP from ClinVar PMID:11529920; IAGP from ClinVar PMID:17576681; IAGP from ClinVar PMID:24033266; 3 more
- TAPBP (TAP binding protein): IAGP from ClinVar PMID:12149238; IAGP from ClinVar PMID:16199547; IAGP from ClinVar PMID:17576681; 3 more
